# tnfrsf13b

Organism: Homo sapiens
Source: Harmonizome dataset GeneRIF Biological Term Annotations
Set type: biological term
Association: gene-biological term associations from literature-supported statements describing functions of genes
Measurement: association by literature curation

tumor necrosis factor receptor superfamily, member 13B. The protein encoded by this gene is a lymphocyte-specific member of the tumor necrosis factor (TNF) receptor superfamily. It interacts with calcium-modulator and cyclophilin ligand (CAML). The protein induces activation of the transcription factors NFAT, AP1, and NF-kappa-B and plays a crucial role in humoral immunity by interacting with a TNF ligand. This gene is located within the Smith-Magenis syndrome region on chromosome 17. [provided by RefSeq, Jul 2008] (NCBI Entrez Gene Database, 23495)

Genes (2):
IGF2BP2, TNFRSF13B
